Organism: Homo sapiens
Source: KEA3, mentha library
Content: binding partners from mentha

Interacting proteins (84):
RHOT2, PVR, MICA, NRP2, PPP3CA, AGK, TNFSF8, CTNNB1, ST13, PTPRF, PCNA, NPM1, NPEPPS, CTNNA1, PCDH7, MAPK1, CDC37, UBC, PTPRS, DYNC1H1, NOMO3, MOV10, DSC3, MIB1, DCHS1,
TFRC, SLC39A5, ELAVL1, PTK7, VIM, NUP93, TIMM50, SIGLECL1, TMEM59, PRKDC, CEACAM21, EPHB2, TRAP1, MAPK3, AIFM1, WASF3, PTPRR, CYFIP1, OSGEP, CELSR1, FAT3, DSC2, VPS26A, CELSR2, EPHA4,
TP53, APLP2, SHMT2, VPS35, PCDH9, MILR1, NCR3LG1, RAET1E, CELSR3, CDHR1, CNNM3, CDK1, WASF2, CDH2, PPM1B, FREM2, PCDH20, ITM2C, ADGRA3, DSG2, WASF1, ABI1, ADGRA2, EPHB3, CFTR,
FAT4, PCDHGA11, CNNM2, PARP1, NXF1, CD276, TMED10, ITM2B, NCKAP1

Kinase: RYK (receptor like tyrosine kinase)
